# protein transport

Organism: Bos taurus
Source: Gene Ontology annotations
Aspect: biological process
Further genes annotated only to more specific terms: 416
Evidence codes: IBA biological aspect of ancestor; IEA electronic annotation; ISS sequence or structural similarity

The directed movement of proteins into, out of or within a cell, or between cells, by means of some agent such as a transporter or pore.

Genes annotated directly (7):
- CEP290 (centrosomal protein 290): involved in, ISS
- HIKESHI (heat shock protein nuclear import factor hikeshi): involved in, ISS; IEA
- MIA3 (MIA SH3 domain ER export factor 3): involved in, IEA; ISS
- PPT1 (palmitoyl-protein thioesterase 1): involved in, IEA; ISS; ISS PMID:8895569
- RCN3 (reticulocalbin 3): involved in, ISS; IEA
- SNX4 (sorting nexin 4): involved in, IEA; ISS; IBA
- VPS33B (VPS33B late endosome and lysosome associated): involved in, ISS

Genes annotated directly: involved in, IEA (73):
AP1B1 VPS37D RAMP2 AP3S1 GGA3 SEC62 TOM1 CALCRL RAMP3 LRP2 GDI1 TOM1L1 SCAMP5 RAB11FIP3 SEC61A1 GDI2 SCAMP2 SEL1L SCAMP3 AP2S1 LOC786363 RAB11FIP5 RAB11FIP4 AP2A2 GGA2
ARRDC4 VPS37B AP2B1 ATG7 RAB11FIP1 AP4E1 TOM1L2 GNPTAB UEVLD DUOXA1 KTN1 ARRDC1 F1N380 VPS37A SNX21 DUOXA2 SNX7 IST1 SNX20 SEC61A2 SNX9 AP3D1 COG2 AP1S3 CD3G
ARL8A VPS35 VPS51 ARL8B AP1S2 AP4B1 SNX18 VPS37C COG8 RD3 RRBP1 SCAMP1 LMAN2L AP4S1 ERC1 SCAMP4 AP3S2 AP1S1 SEC61G RAB11FIP2 SNX33 GGA1 MYH9

Genes annotated directly: involved in, IBA (4):
CHMP2B CHMP1B CHMP3 SNX30

Identifier: GO:0015031
Parent terms: is a transport; is a intracellular protein localization; is a establishment of protein localization
Child terms with annotated genes: intracellular protein transport (353); protein secretion (46); protein import (3); symbiont intracellular protein transport in host (1); retrograde protein transport, ER to cytosol (13); transferrin transport (5); glycoprotein transport (2); opsin transport (1); lipoprotein transport (10); Golgi to plasma membrane protein transport (21); ubiquitin-dependent endocytosis (4); protein transport within extracellular region (1); protein transmembrane transport (50); microtubule-based protein transport (8); neurotransmitter receptor transport (13); cytosol to ERGIC protein transport (1)
